Stricture of anus
Homo sapiens, Enrichr library DisGeNET

Set type: genes associated with a disease
Resource: https://www.disgenet.org

Genes (20):
CCNQ, CDC45, FRAS1, FREM1, FREM2, GRIP1, KDM6A, KMT2D, MED12, MNX1, NBN, PIGN, PIGO, PITX2, RIPK4, SALL1, SALL4, SMO, SPECC1L, TBX3
